Organism: Homo sapiens
Source: miEAA, TransmiR Transcription factors precursor

microRNAs (3):
- hsa-mir-10396a
- hsa-mir-3648-2
- hsa-mir-12136

microRNA set: SNAPC5
